Organism: Xenopus laevis
Source: Gene Ontology annotations
Aspect: cellular component
Evidence codes: IEA electronic annotation; ISS sequence or structural similarity

Genes annotated directly: located in, IEA (162):
abr.L, ache.L, ache.S, agrn.S, bsn.S, cacnb4.L, cacnb4.S, cadps.L, cadps.S, cadps2.L, cadps2.S, calb2.L, calb2.S, camkv.L, cplx4.S, ctbp2.L, dbnl.L, dbnl.S, dgkq.S, dnm1.S, dnm2.L, dnm2.S, dnmbp.L, dnmbp.S, dscaml1.L,
dscaml1.S, dtna.L, dtna.S, dtnb.L, enah.L, enah.S, eps8.L, eps8.S, fam107a.S, farp1.S, gabrb1.L, gabrb2.L, gabrb3.S, gap43.L, gap43.S, gsg1.L, hcrt.L, hip1.L, htr2b.L, igsf9b.S, itsn1.L, itsn2.L, kcnab2.L, kcnab2.S, kcnb1.S,
kif1a.L, kif1a.S, kif1b.L, lgi1.L, lgi1.S, lman1l.L, lman1l.S, lrfn1.2.L, lrfn1.2.S, lrfn1.L, lrfn1.S, lrfn2.L, lrfn4.L, lrfn5.L, lrfn5.S, magi2.S, mpdz.L, myo9a.S, nlgn2.L, nlgn2.S, nlgn3.L, nlgn3.S, nlgn4x.L, nlgn4x.S, olfm1.L,
olfm1.S, olfm2.L, olfm2.S, olfm3.L, olfm3.S, ophn1.L, pacsin1.S, pdlim4.L, pdlim4.S, pdzrn3.L, phactr1.L, phactr1.S, pi4k2a.L, pick1.L, pick1.S, plaa.L, ppp1r9a.L, ppp1r9a.S, ppp1r9al.L, ppp1r9al.S, ppp1r9b.L, ppp1r9b.S, prkcg.L, prkcg.S, psen1.L,
ptprd.L, ptprd.S, ptprn.L, ptprn.S, ptprn2.S, ptprs.S, rapsn.L, rapsn.S, rasgrp2.L, rasgrp2.S, rims1.L, rims1.S, rims2.L, rims3.S, rps6kb1.L, rps6kb1.S, samd4a.L, samd4a.S, samd4b.L, samd4b.S, shank2.L, slc17a6.S, slc17a7.L, slc17a7.S, slc17a8.L,
slc17a8.S, slc30a3.L, slc6a4.L, slc6a4.S, slc8a1.L, slc8a2.L, slc8a2.S, slc8a3.L, snap23.L, snap25.L, snap25.S, snca.L, snca.S, srgap3.L, srgap3.S, srpx2.L, stx1a.L, syn2.S, syp.L, syp.S, syt12.S, tbc1d24.2.L, tbc1d24.L, tsc2.L, unc13c.L,
vamp1.L, vamp2.S, vamp7.L, vamp7.S, vwc2.L, vwc2l.2.L, vwc2l.2.S, vwc2l.L, vwc2l.S, wasf1.L, wasf1.S, XB5845204.L

Genes annotated directly: located in, ISS; IEA (5):
- plaa.S (phospholipase A2-activating protein S homeolog)
- fmr1.L (fragile X messenger ribonucleoprotein 1 L homeolog)
- mapk8.L (mitogen-activated protein kinase 8 L homeolog)
- fmr1.S (fragile X messenger ribonucleoprotein 1 S homeolog)
- c1h22orf39.L (chromosome 1 C22orf39 homolog L homeolog)

Further genes annotated to more specific terms (278):
arhgap44.S insyn1.S sypl2.S chrm4.L pcdh8.2.S kctd16.L tmem163.S elfn2.L grin2a.L glrb.S neurl1.S ncs1.S atp6ap2.S vamp2.L elfn1.L cnr1.S atp6v1b2.L slc5a7.L slc32a1.S abhd17a.S cdk5.L ank3.L dlg4.S adcy8.L grin2a.S
cttnbp2.L nectin3.S chrm1.L chrna1.2.L chrnb2.S adgrl1.L abhd17c.S cplx1.S chrna2.S atp2b2.S clstn3.S gabbr1.L atad1.L gabra5.L tenm2.L htr2a.S grin2c.L sv2b.L clstn2.S pten.S rogdi.S gabra2.S lrfn3.S arhgap32.L strn.S
tanc1.L lrrc4c.L trpv1.S homer2.L lrrtm1.S trim9.L dlg1.L atp6ap2.L homer1.S gabbr1.S dennd1a.S syndig1.S chrna1.S prss12.L ube3b.S tanc2.L cttn.S grin1.L faim2.L cyp46a1.2.L homer2.S tmem230.L atp6v0c.L inpp4a.S glra2.L
glra2.S sv2c.S myo5b.L gabrr2.S chrna4.S sv2b.S pcdh8.L chrm5.S chrna7.S kcnk1.S gabrb3.L dmd.1.L bcr.S nrxn2.L atp6v0c.S tmem163.L iqsec3.L cops5.L cops5.S gphn.S grik2.S glrb.L kctd12.S lin7c.2.L kctd8.S
adcy8.S cops4.L chrm2.S pin1.L dtnbp1.S gria1.S lin7c.L chrnb3.S lamp5.S abr.S arhgef9.L dao.L nos1.L dtnbp1.L kcnk6.S dlg3.L chrnb1.L pcdh8.2.L glra3.S dlg1.S chrm5.L pin1.S amph.L gper1.S atp6v0a1.L
grik2.L shank3.S cacna1c.S rogdi.L gpm6a.L itgb3.L scamp5.2.L kctd12.L atp6v1b2.S igsf21.L pcdh8l.S shank3.L cyp46a1.3.L zdhhc15.L inpp4a.L gper1.L kcnk6.L grik4.S gria3.L syt5.L cnr1.L insyn1.L gphn.L slc17a5.L slc17a5.S
nr1d1.L iqsec3.S adam11.L gria4.L kcnk7.L chrna4.L syt1.S homer1.L gabra2.L sv2a.S pten.L flrt3.S elfn2.S gopc.L lrrtm1.L faim2.S lrrtm3.L syn2.L palm.L plppr4.S rabac1.S gopc.S chrnd.L scamp5.2.S sv2a.L
tanc1.S glra3.L atp2b4.S chrng.L gabra6.S dagla.S asic1.L chrna2.L plppr4.L trim9.S rabac1.L chrna7.L grik5.S grik5l.S snapin.L chrnb3.L lrrc4.S dagla.L grid2.S gpr158.L cplx2.S palmd.L nectin3.L chrm3.L lrrc4.L
abhd17b.S htr2a.L syndig1.L tamalin.L clstn3.L lrrc7.L gabrg2.L lrfn3.L arhgap44.L dag1.S chrna1.L shisa9.L mff.S dnm1l.L gpm6a.S tamalin.S syt7.L musk.S svop.L dnm1l.S adgrl2.S cplx1.L pcdh8.S atp6v0a1.S trpv1.L
palm.S chrm1.S chrm4.S erc1.S sypl1.L elfn1.S shisa9.S nrxn2.S gabrr2.L cttn.L adgrl2.L utrn.L kcnk1.L grik5l.L asic1.S atp2b2.L gria1.L chrm2.L grin1.S shank2.S snapin.S cplx2.L neurl1.L abhd17b.L chrne.L
abhd17c.L ncdn.S klhl17.S htr3b.L sv2c.L rph3a.S bcl2l1.S gria2.L atad1.S atp2b3.S syn3.L dnaja3.L htr3a.L dnaja3.S tmem230.S abhd17a.L kcnc2.S erc1.L kcnc1.S gabra5.S cyp46a1.L grin2b.L syn1.S grin2b.S dag1.L
ncs1.L palmd.S homer3.L

GO term: synapse
The junction between an axon of one neuron and a dendrite of another neuron, a muscle fiber or a glial cell. As the axon approaches the synapse it enlarges into a specialized structure, the presynaptic terminal bouton, which contains mitochondria and synaptic vesicles. At the tip of the terminal bouton is the presynaptic membrane; facing it, and separated from it by a minute cleft (the synaptic cleft) is a specialized area of membrane on the receiving cell, known as the postsynaptic membrane. In response to the arrival of nerve impulses, the presynaptic terminal bouton secretes molecules of neurotransmitters into the synaptic cleft. These diffuse across the cleft and transmit the signal to the postsynaptic membrane.
Identifier: GO:0045202
Synonyms: synaptic junction
Parent terms: is a cell junction
Child terms with annotated genes: neuromuscular junction (5); excitatory synapse (1); inhibitory synapse (1); synaptic membrane (164); Schaffer collateral - CA1 synapse (1); presynapse (116); postsynapse (217); glutamatergic synapse (12); neuron to neuron synapse (76)
